# DUBm complex

Organism: Canis lupus familiaris
Source: Gene Ontology annotations
Aspect: cellular component
Evidence codes: IBA biological aspect of ancestor; IEA electronic annotation

A protein complex that forms part of SAGA-type complexes SAGA and SLIK, and mediates deubiquitination of histone H2B. In S. cerevisiae, the DUBm consists of the proteins Ubp8p, Sgf11p, Sus1p, and Sgf73p.

Genes annotated directly (3):
- ATXN7L3 (ataxin 7 like 3): part of, IBA; IEA
- ENY2 (ENY2 transcription and export complex 2 subunit): part of, IBA; IEA
- LOC100688271 (transcription and mRNA export factor ENY2-like): part of, IBA; IEA

Identifier: GO:0071819
Synonyms: deubiquitinating module; deubiquitination module
Parent terms: is a nuclear protein-containing complex
